Relations of Homo sapiens SYT17 in curated interaction databases, through Pathway Commons

SYT17 interacts with AK8 (IntAct/BioGRID) [PMID 32296183]; APP (BioGRID) [PMID 21832049]; APTX (IntAct/BioGRID/HPRD) [PMID 16713569]; BLZF1 (IntAct/BioGRID) [PMID 32296183]; BTN2A1 (HPRD) [PMID 16189514]; CBY2 (IntAct/BioGRID) [PMID 32296183]; CCDC102B (IntAct/BioGRID) [PMID 32296183]; CCDC33 (BioGRID) [PMID 32296183]; CCDC85B (IntAct/BioGRID/HPRD) [PMID 16189514]; CCNB1IP1 (IntAct/BioGRID) [PMID 32296183]; CEP63 (IntAct/BioGRID) [PMID 25416956]; CEP70 (IntAct/BioGRID) [PMID 25416956]; CHMP4A (IntAct/BioGRID/HPRD) [PMID 16189514, 16730941, 25416956, 31515488, 32296183]; COG6 (IntAct/BioGRID) [PMID 32296183]; DEPDC5 (IntAct/BioGRID) [PMID 32296183]; EGFR (BioGRID) [PMID 28065597]; EXOC8 (IntAct/BioGRID) [PMID 32296183]; FAM9B (IntAct/BioGRID) [PMID 25416956, 31515488]; FRMD6 (IntAct/BioGRID) [PMID 32296183]; GMCL1 (IntAct/BioGRID) [PMID 25416956]; GOLGA2 (IntAct/BioGRID) [PMID 32296183]; GOLGA6A (IntAct/BioGRID) [PMID 32296183]; HIP1 (IntAct/BioGRID) [PMID 32296183]; HOOK2 (IntAct/BioGRID) [PMID 32296183]; IKZF1 (IntAct/BioGRID) [PMID 25416956].
SYT17 interacts with LSM7 (IntAct/BioGRID) [PMID 32296183]; LZTS1 (IntAct/BioGRID) [PMID 32296183]; LZTS2 (IntAct/BioGRID) [PMID 32296183]; MAD1L1 (IntAct/BioGRID) [PMID 32296183]; MAJIN (IntAct/BioGRID) [PMID 32296183]; MCC (IntAct/BioGRID) [PMID 32296183]; MEOX1 (IntAct/BioGRID) [PMID 25416956]; MEOX2 (IntAct/BioGRID) [PMID 25416956, 32296183]; MID2 (IntAct/BioGRID) [PMID 25416956, 26186194, 28514442, 32296183, 33961781]; NIF3L1 (IntAct/BioGRID) [PMID 25416956]; NINL (IntAct/BioGRID) [PMID 16189514]; PFDN5 (IntAct/BioGRID) [PMID 32296183]; PIBF1 (BioGRID) [PMID 32296183]; PICK1 (IntAct/BioGRID) [PMID 32296183]; POF1B (IntAct/BioGRID) [PMID 32296183]; RUNDC3A (IntAct/BioGRID) [PMID 25416956]; SDCBP2 (IntAct/BioGRID) [PMID 32296183]; SNRNP35 (IntAct/BioGRID) [PMID 32296183]; SSX2IP (IntAct/BioGRID) [PMID 25416956]; TF (IntAct/BioGRID) [PMID 26186194, 28514442, 33961781]; TRAF2 (IntAct/BioGRID) [PMID 25416956, 32296183]; TRIM27 (IntAct/BioGRID) [PMID 32296183]; TSC22D4 (IntAct/BioGRID/HPRD) [PMID 16189514]; TSNAX (IntAct/BioGRID) [PMID 32296183]; VPS9D1 (IntAct/BioGRID) [PMID 32296183].
SYT17 interacts with ZNF438 (IntAct/BioGRID) [PMID 32296183]; ZNF597 (IntAct/BioGRID) [PMID 32296183]; ZRANB1 (IntAct/BioGRID) [PMID 32296183].